Organism: Homo sapiens
Source: Probes & Drugs

Targets (44):
- ALDH1A1 (aldehyde dehydrogenase 1 family member A1): biochemical pActivity 5.72
- ALDOA (aldolase, fructose-bisphosphate A): biochemical pActivity 4.0
- ALOX12 (arachidonate 12-lipoxygenase, 12S type): biochemical pActivity 4.85
- ALOX15 (arachidonate 15-lipoxygenase): biochemical pActivity 6.15
- AMPC: biochemical pActivity 5.3
- CA12 (carbonic anhydrase 12): biochemical pActivity 5.27
- CA13 (carbonic anhydrase 13): biochemical pActivity 5.38
- CA14 (carbonic anhydrase 14): biochemical pActivity 5.54
- CA3 (carbonic anhydrase 3): biochemical pActivity 5.79
- CA4 (carbonic anhydrase 4): biochemical pActivity 5.21
- CA5A (carbonic anhydrase 5A): biochemical pActivity 5.29
- CA5B (carbonic anhydrase 5B): biochemical pActivity 5.45
- CA6 (carbonic anhydrase 6): biochemical pActivity 5.62
- CA7 (carbonic anhydrase 7): biochemical pActivity 5.11
- CA9 (carbonic anhydrase 9): biochemical pActivity 5.76
- FBXO3 (F-box protein 3): biochemical pActivity 5.1
- FFP: biochemical pActivity 4.35
- GFER (growth factor, augmenter of liver regeneration): biochemical pActivity 6.37
- HIF1A (hypoxia inducible factor 1 subunit alpha): biochemical pActivity 5.5
- HPGD (15-hydroxyprostaglandin dehydrogenase): biochemical pActivity 4.8
- HSD17B10 (hydroxysteroid 17-beta dehydrogenase 10): biochemical pActivity 4.9
- HSP90AA1 (heat shock protein 90 alpha family class A member 1): biochemical pActivity 6.0
- HTT (huntingtin): biochemical pActivity 6.05
- KCNQ1 (potassium voltage-gated channel subfamily Q member 1): activator; biochemical pActivity 5.0
- KCNQ2 (potassium voltage-gated channel subfamily Q member 2): activator; biochemical pActivity 5.8
- KCNQ4 (potassium voltage-gated channel subfamily Q member 4): activator; biochemical pActivity 5.0
- KCNQ5 (potassium voltage-gated channel subfamily Q member 5): activator; biochemical pActivity 5.0
- KDM4E (lysine demethylase 4E): biochemical pActivity 5.6
- KMT2A (lysine methyltransferase 2A): biochemical pActivity 4.05
- LEF: biochemical pActivity 6.4
- LMNA (lamin A/C): biochemical pActivity 7.0
- LOX (lysyl oxidase): cellular pActivity 4.48
- LOXL2 (lysyl oxidase like 2): cellular pActivity 4.75
- LOXL3 (lysyl oxidase like 3): cellular pActivity 4.92
- LOXL4 (lysyl oxidase like 4): cellular pActivity 4.82
- MAPK1 (mitogen-activated protein kinase 1): biochemical pActivity 4.9
- MAPT (microtubule associated protein tau): biochemical pActivity 4.45
- MMP3 (matrix metallopeptidase 3): biochemical pActivity 4.58
- REP: biochemical pActivity 6.46
- RORC (RAR related orphan receptor C): biochemical pActivity 6.8
- TDP1 (tyrosyl-DNA phosphodiesterase 1): biochemical pActivity 5.15
- TP53 (tumor protein p53): biochemical pActivity 5.6
- TSHR (thyroid stimulating hormone receptor): biochemical pActivity 5.2
- USP2 (ubiquitin specific peptidase 2): biochemical pActivity 5.7

Compound: PYRITHIONE
